GO term: dolichol phosphate mannose biosynthetic process
Species: Schizosaccharomyces pombe
Database: Gene Ontology annotations
Description: The chemical reactions and pathways resulting in the formation of dolichol phosphate mannose.
Identifier: GO:0180047
Synonyms: Dol-P-Man biosynthesis; dolichol phosphate mannose biosynthesis; dolichol-P-mannose biosynthesis
Parent terms: is a phospholipid biosynthetic process; is a glycolipid biosynthetic process; is a terpenoid biosynthetic process
Aspect: biological process
Evidence codes: IC inferred by curator; IEA electronic annotation; ISS sequence or structural similarity; TAS traceable author statement

Genes annotated directly (4):
- dpm1 (dolichyl-phosphate beta-D-mannosyltransferase catalytic subunit Dpm1): involved in, ISS
- dpm2 (dolichol-phosphate mannosyltransferase regulatory subunit Dpm2): involved in, TAS PMID:18387370; IEA
- dpm3 (dolichol-phosphate mannosyltransferase subunit 3): involved in, TAS PMID:18387370
- sec59 (dolichol kinase Sec59): involved in, IC
